regulation of cell proliferation involved in kidney morphogenesis
Bos taurus, Gene Ontology annotations

Any process that modulates the frequency, rate or extent of cell proliferation that contributes to the shaping of the kidney.

Identifier: GO:0061006
Parent terms: is a regulation of cell population proliferation; part of kidney morphogenesis
Aspect: biological process
Evidence codes: ISS sequence or structural similarity

Genes annotated directly (1):
- PPP3CA (protein phosphatase 3 catalytic subunit alpha): involved in, ISS
